Organism: Mus musculus
Source: miEAA, GO Annotations indirect mature

microRNAs (27):
- mmu-miR-511-3p
- mmu-miR-30e-5p
- mmu-miR-5099
- mmu-miR-297b-5p
- mmu-miR-344d-3p
- mmu-miR-466a-5p
- mmu-miR-297a-5p
- mmu-miR-297c-5p
- mmu-miR-466e-5p
- mmu-miR-344e-3p
- mmu-miR-410-3p
- mmu-miR-340-5p
- mmu-miR-5101
- mmu-miR-466i-3p
- mmu-miR-466p-5p
- mmu-miR-17-5p
- mmu-miR-329-3p
- mmu-miR-19b-3p
- mmu-miR-362-3p
- mmu-miR-1198-5p
- mmu-miR-541-5p
- mmu-miR-3098-5p
- mmu-miR-324-3p
- mmu-miR-3087-3p
- mmu-miR-201-5p
- mmu-miR-301b-3p
- mmu-miR-1187

microRNA set: histone H3K4 dimethyltransferase activity (GO:0140946)
